GO term: cytosolic large ribosomal subunit
Species: Mus musculus
Database: Gene Ontology annotations
Description: The large subunit of a ribosome located in the cytosol.
Identifier: GO:0022625
Parent terms: is a large ribosomal subunit; part of cytosolic ribosome
Aspect: cellular component
Evidence codes: IBA biological aspect of ancestor; IDA direct assay; IEA electronic annotation; IPI physical interaction; ISO sequence orthology; ISS sequence or structural similarity

Genes annotated directly (59):
- Gm6133 (predicted gene 6133): part of, ISO
- Gm6525 (predicted pseudogene 6525): part of, IBA
- Rpl10 (ribosomal protein L10): part of, IDA PMID:36517592; IPI PMID:36517592; ISO; ISS; 2 more
- Rpl10a (ribosomal protein L10A): part of, IPI PMID:36517592; IBA; ISO
- Rpl10l (ribosomal protein L10-like): part of, IDA (part of testis) PMID:23500592; IDA PMID:36517592; IPI PMID:36517592; ISS; 3 more
- Rpl11 (ribosomal protein L11): part of, IDA PMID:36517592; IPI PMID:36517592; IBA; ISO; 1 more
- Rpl12 (ribosomal protein L12): part of, IPI PMID:36517592; IBA; ISO; IEA
- Rpl13 (ribosomal protein L13): part of, IDA PMID:36517592; IPI PMID:36517592; IBA; ISO; 1 more
- Rpl13a (ribosomal protein L13A): part of, IDA PMID:36517592; IPI PMID:36517592; IBA; ISO; 1 more
- Rpl14 (ribosomal protein L14): part of, IDA PMID:36517592; IPI PMID:36517592; IBA; ISO; 1 more
- Rpl15 (ribosomal protein L15): part of, IDA PMID:36517592; IPI PMID:36517592; IBA; ISO; 1 more
- Rpl17 (ribosomal protein L17): part of, IDA PMID:36517592; IPI PMID:36517592; ISO
- Rpl18 (ribosomal protein L18): part of, IDA PMID:36517592; IPI PMID:36517592; ISS; IBA; 2 more
- Rpl18a (ribosomal protein L18A): part of, IDA PMID:36517592; IPI PMID:36517592; IBA; ISO; 1 more
- Rpl19 (ribosomal protein L19): part of, IDA (part of testis) PMID:23500592; IDA PMID:36517592; IPI PMID:36517592; IDA PMID:6993285; 3 more
- Rpl21 (ribosomal protein L21): part of, IDA PMID:36517592; IPI PMID:36517592; IBA; ISO
- Rpl22 (ribosomal protein L22): part of, IDA PMID:36517592; ISO; IEA
- Rpl23 (ribosomal protein L23): part of, IDA PMID:36517592; IPI PMID:36517592; IBA; ISO; 1 more
- Rpl23a (ribosomal protein L23A): part of, IDA PMID:36517592; IPI PMID:36517592; IBA; ISO; 1 more
- Rpl24 (ribosomal protein L24): part of, IDA PMID:36517592; IPI PMID:36517592; ISO; IBA; 1 more
- Rpl26 (ribosomal protein L26): part of, IDA PMID:36517592; IPI PMID:36517592; IBA; ISO
- Rpl27 (ribosomal protein L27): part of, IDA PMID:36517592; IPI PMID:36517592; IBA; ISO; 1 more
- Rpl27a (ribosomal protein L27A): part of, IDA PMID:36517592; IPI PMID:36517592; IBA; ISO
- Rpl27rt (ribosomal protein L29, retrotransposed): part of, IBA; ISO
- Rpl28 (ribosomal protein L28): part of, IDA PMID:36517592; IPI PMID:36517592; IBA; ISO; 1 more
- Rpl29 (ribosomal protein L29): part of, IDA PMID:36517592; IPI PMID:36517592; IBA; ISO
- Rpl3 (ribosomal protein L3): part of, IDA PMID:36517592; IPI PMID:36517592; IBA; ISO; 1 more
- Rpl30 (ribosomal protein L30): part of, IDA PMID:36517592; IPI PMID:36517592; IEA; IBA; 1 more
- Rpl31 (ribosomal protein L31): part of, IDA PMID:36517592; IPI PMID:36517592; IBA; ISO; 1 more
- Rpl32 (ribosomal protein L32): part of, IDA PMID:36517592; IPI PMID:36517592; IDA PMID:6993285; IBA; 2 more
- Rpl32-ps1 (ribosomal protein L32, pseudogene 1): part of, IBA
- Rpl34 (ribosomal protein L34): part of, IDA PMID:36517592; IPI PMID:36517592; IBA; ISO; 1 more
- Rpl35 (ribosomal protein L35): part of, IDA PMID:36517592; IPI PMID:36517592; IEA; IBA; 1 more
- Rpl35a (ribosomal protein L35A): part of, IDA PMID:36517592; IPI PMID:36517592; IBA; ISO; 1 more
- Rpl36 (ribosomal protein L36): part of, IDA PMID:36517592; IPI PMID:36517592; ISO
- Rpl36a (ribosomal protein L36A): part of, IDA PMID:36517592; IPI PMID:36517592; IBA; ISO
- Rpl37 (ribosomal protein L37): part of, IDA PMID:36517592; IPI PMID:36517592; IBA; ISO; 1 more
- Rpl37a (ribosomal protein L37a): part of, IDA PMID:36517592; IPI PMID:36517592; IBA; ISO
- Rpl38 (ribosomal protein L38): part of, IDA PMID:36517592; IPI PMID:36517592; IBA; ISO; 1 more
- Rpl39 (ribosomal protein L39): part of, IDA PMID:36517592; IPI PMID:36517592; IBA; ISO; 1 more
- Rpl39l (ribosomal protein L39-like): part of, IDA PMID:36517592; IPI PMID:36517592; IBA; IEA; 1 more
- Rpl3l (ribosomal protein L3-like): part of, IDA PMID:36517592; IPI PMID:36517592; IBA; IEA
- Rpl4 (ribosomal protein L4): part of, IDA PMID:36517592; IPI PMID:36517592; IBA; ISO; 1 more
- Rpl41 (ribosomal protein L41): part of, IDA PMID:36517592; IPI PMID:36517592; ISO
- Rpl5 (ribosomal protein L5): part of, IDA PMID:36517592; IPI PMID:36517592; IBA; ISO
- Rpl6 (ribosomal protein L6): part of, IDA PMID:36517592; IPI PMID:36517592; ISS; IBA; 2 more
- Rpl7 (ribosomal protein L7): part of, IDA PMID:2648130; IDA PMID:36517592; IPI PMID:36517592; IBA; 1 more
- Rpl7a (ribosomal protein L7A): part of, IDA PMID:36517592; IPI PMID:36517592; IBA; ISO; 1 more
- Rpl7l1 (ribosomal protein L7-like 1): part of, IBA
- Rpl8 (ribosomal protein L8): part of, IDA PMID:36517592; IPI PMID:36517592; IBA; ISO; 1 more
- Rpl9 (ribosomal protein L9): part of, IDA PMID:36517592; IPI PMID:36517592; IDA PMID:7600302; IBA; 1 more
- Rplp0 (ribosomal protein lateral stalk subunit P0): part of, IPI PMID:36517592; IBA; ISO
- Rplp1 (ribosomal protein lateral stalk subunit P1): part of, IPI PMID:36517592; IBA; ISO; IEA
- Rplp1rt (ribosomal protein lateral stalk subunit P1, retrotransposed): part of, IBA; IEA; ISO
- Rplp2 (ribosomal protein lateral stalk subunit P2): part of, IPI PMID:36517592; IEA; ISO
- Rps12 (ribosomal protein S12): part of, ISO
- Tifab (TRAF-interacting protein with forkhead-associated domain, family member B): part of, IEA
- Uba52 (ubiquitin A-52 residue ribosomal protein fusion product 1): part of, IDA PMID:36517592; IPI PMID:36517592; ISO
- Zcchc17 (zinc finger, CCHC domain containing 17): part of, IDA PMID:12202495
